Organism: Homo sapiens
Source: Enrichr library DepMap WG CRISPR Screens Broad CellLines 2019
Set type: genes whose CRISPR knockout reduces the fitness of a cancer cell line
Resource: https://depmap.org/

Genes (456):
AAAS, AAK1, ABCC6, ABCG1, ABHD15, ABHD17A, ACD, ACTL7A, ADAR, ADNP, AGBL4, AKR7A3, AKT1, ANKRD11, ANKRD17, ANKRD54, ANKS6, ANXA9, AP1G2, ARHGAP23, ARID2, ARID3A, ARMC5, ARMC6, ASF1B,
ASH1L, ASH2L, ASPSCR1, ATG4D, ATIC, ATP5F1A, ATP5MG, ATP5PB, ATP5PF, ATP5PO, ATP6V0D1, AVEN, B3GNT3, BAIAP3, BAMBI, BCAN, BEND3, BET1, BICDL2, BIRC6, BLZF1, BOLA2, BRAT1, BRD7, BRPF1,
C12orf56, C19orf25, C19orf67, CA5A, CAB39, CACNB1, CAMLG, CAND1, CAPNS1, CAPS, CARD10, CARM1, CASC3, CBLN1, CCNC, CCNF, CCP110, CD1D, CD2BP2, CDC42SE1, CDCA3, CDH5, CDK4, CDRT15P3, CEBPA,
CEBPE, CENPF, CEP68, CHKA, CHP1, CHTF18, CHTOP, CIT, CLCC1, CLK2, CLPS, COA5, COCH, COQ7, CORO6, COX10, COX18, COX19, COX4I1, COXFA4, CPAMD8, CREBBP, CRTC1, CS, CSDC2,
CSDE1, CSNK2A1, CSNK2A3, CTAGE9, CWC25, CYB5R4, CYFIP1, CYP27B1, CYP4F11, CYP4F2, DDA1, DDX19B, DEXI, DHX30, DHX38, DNMT1, DPF2, DPM3, DPPA3, DPPA5, ECSIT, ECT2L, EEF1AKMT3, EGLN2, ELMOD3,
ENSA, EP300, EPC1, ERBB2, ESRRA, EXO1, FBXO11, FBXO7, FCGR1BP, FCHO1, FDX1, FECH, FGD5, FIMP1, FKBP8, FOSL2, FOXK1, FOXL2, FPGS, FTH1, FUT2, FZR1, GAB1, GABPB1, GABPB2,
GART, GATA3, GATAD2A, GATD3, GDF1, GOLPH3L, GON4L, GPATCH1, GPC2, GRHL2, GRK2, GTF2F1, GTF2I, GTSE1, H2BC10, H2BC15, H2BC18, H2BC21, H3-5, HAPLN4, HAX1, HBS1L, HJV, HOMER3, HS6ST1,
HSD3B7, HSP90AB1, HSPA8, IER3IP1, IFNLR1, INTS12, IPPK, ITGAV, ITGB5, JUND, KCNA10, KCNG1, KCNJ4, KHSRP, KIF22, KLF7, KMT2B, KMT2D, KMT5A, KRAS, KRT18, KRTAP10-8, KRTAP10-9, KRTAP19-3, KXD1,
LCE1E, LCMT1, LEMD2, LIAS, LIN52, LIPT1, LRP1B, LRRC1, LRRC15, LTB4R2, LTBP3, MAEA, MAPKAP1, MARCKS, MAST3, MCRS1, MED27, MEMO1, MIB1, MICALL1, MICOS13, MIMS1, MINDY1, MINDY2, MPV17L2,
MRM2, MRPL23, MRPL24, MRPL30, MRPL37, MRPL44, MRPL46, MRPL48, MRPL51, MRPS2, MRTFA, MSL1, MT1A, MT2A, MTRF1L, MYO18A, MYO9B, NAA40, NAGLU, NARS2, NDUFA10, NDUFA13, NDUFA3, NDUFA5, NDUFA9,
NDUFAF1, NDUFAF4, NDUFAF7, NDUFB2, NDUFB3, NDUFB5, NDUFB7, NDUFB9, NDUFC2, NDUFS1, NDUFS3, NDUFS7, NDUFS8, NDUFV1, NDUFV2, NFATC2IP, NIPAL2, NIPBL, NMNAT1, NPIPA5, NPIPB6, NR2F6, NRBF2, NSMCE4A, NUP50,
NUP58, NWD1, OGDH, OGFOD1, OR2C1, OR4S1, OTX1, PAGR1, PAICS, PAQR6, PARN, PBRM1, PBX4, PDE12, PDGFRA, PDSS2, PEF1, PEX11B, PFAS, PGLS, PGPEP1, PHF10, PI4KB, PIGH, PIK3CA,
PIPOX, PLPPR5, PNISR, PPFIA3, PPME1, PRAMEF17, PRP4K, PRPF39, PRR12, PRR22, PRUNE1, PTCD1, PTMA, PTP4A2, RAB11A, RAB13, RAB35, RABL2A, RANBP1, RANBP3, RARRES2, RASGRP1, RBM4, RBX1, REEP1,
REXO2, RFC1, RFFL, RFX5, RHBDL1, RNF103, RNF115, RPIA, RPL13A, RPUSD3, RREB1, RSAD1, S100A2, SAMD4A, SAMD4B, SAP130, SCNM1, SCTR, SDHAF1, SELENBP1, SEMA5B, SEMA6B, SENP2, SERF2, SET,
SETD5, SFTPB, SH3BP1, SHLD1, SIAH1, SIGLEC12, SIVA1, SKIC2, SKIC3, SLBP, SLC16A5, SLC20A1, SLC25A28, SLC25A42, SLC2A1, SLC39A10, SLC39A6, SLC4A5, SLC4A7, SLC9A3, SLF1, SLX4, SMIM7, SMUG1, SNRPA,
SNRPB2, SOX10, SPAG9, SSBP4, STAMBP, STRA13, STUB1, STX4, SUGP2, SUPT20H, SYVN1, TADA1, TADA2B, TAF1A, TAF3, TAF4, TAF5L, TAF6L, TAMALIN, TBC1D3F, TBP, TEFM, TEKT4, TFB1M, TIMMDC1,
TIPRL, TLCD1, TM7SF2, TMEM127, TMEM167A, TMEM208, TMEM38A, TMEM97, TOM1, TP53BP1, TPM4, TRAF4, TRIP12, TRMT1, TRMU, TRNAU1AP, TRPS1, TSC22D2, TUBB4A, TUBD1, TWF1, TYMS, UBA6, UBAP2L, UGP2,
UMPS, UNC119, UQCR10, USHBP1, UXS1, VDAC1, VPS16, VPS39, VSIG10L, WBP1L, WBP2NL, WBP4, WDR83, WDR83OS, WDR88, YME1L1, YPEL1, YWHAZ, ZBTB7B, ZC3H10, ZNF133, ZNF174, ZNF263, ZNF335, ZNF383,
ZNF469, ZNF506, ZNF629, ZNF638, ZNF648, ZNF69

Set: HCC202
